Brain Infarction
Homo sapiens, Enrichr library GeDiPNet 2023

Set type: genes associated with a disease
Resource: http://gedipnet.bicnirrh.res.in/

Genes (15):
F5, NPY, PRKCH, NOS3, HBA1, SIRT1, FGF2, ALOX5AP, F2, PLAT, VDR, GPR17, CYBB, PLAU, ADH1B
